Organism: Mus musculus
Source: Gene Ontology annotations
Aspect: biological process
Evidence codes: IEA electronic annotation; ISO sequence orthology

Genes annotated directly (2):
- Camp (cathelicidin antimicrobial peptide): involved in, ISO; IEA
- Ephx2 (epoxide hydrolase 2, cytoplasmic): involved in, ISO

GO term: prostaglandin production involved in inflammatory response
The synthesis or release of any prostaglandin following a stimulus as part of an inflammatory response, resulting in an increase in its intracellular or extracellular levels.
Identifier: GO:0002539
Parent terms: is a arachidonate metabolite production involved in inflammatory response
